Organism: Homo sapiens
Source: Harmonizome dataset GeneRIF Biological Term Annotations
Set type: biological term
Association: gene-biological term associations from literature-supported statements describing functions of genes
Measurement: association by literature curation

Genes (8):
- BRAF (B-Raf proto-oncogene, serine/threonine kinase)
- CDKN2A (cyclin dependent kinase inhibitor 2A)
- DCT (dopachrome tautomerase)
- KIT (KIT proto-oncogene, receptor tyrosine kinase)
- MITF (melanocyte inducing transcription factor)
- TYR (tyrosinase)
- TYRP1 (tyrosinase related protein 1)
- VEGFA (vascular endothelial growth factor A)

Set: amelanotic
